Organism: Sus scrofa
Source: Gene Ontology annotations
Aspect: biological process
Evidence codes: IEA electronic annotation

Genes annotated directly: involved in, IEA (4):
GIGYF2, ENDOU, PUM1, DICER1

Further genes annotated to more specific terms (261):
MIR155 MIR885 MIR138-2 MIR136 MIR10A MIR323 MIR375 MIR30D MIR181C MIR200B MIR874 MIR107 MIR23A MIR491 MIR328 MIR148A MIR143 MIR1388 MIR370 MIR99B MIR125B-1 MIR133B MIR218-2 MIR150-2 MIR20A
MIR19B-2 MIR615 MIR345-2 MIR676-1 MIR1306 MIR195 MIR96 MIR24-2 MIR124A-1 MIR1912 MIR431 MIR30A MIR130A MIRLET7F-1 MIR199A-1 MIR196A-1 MIR503 MIR504 TNRC6A MIR34A MIR708 MIR129-2 MIR219A MIR149 MIR335
MIR423 MIR182 MIR432 MIR196B-1 MIR676-2 MIR1249-1 MIR122 MIR425 MIR574 MIR1251 MIR101-2 MIR29B-2 MIR383 EIF4G1 MIR363-1 CNOT1 MIR30B MIR103-1 MIR196B-2 MIR133A-2 MIR140 MIR342 MIR196A-2 MIR146A LOC106509069
MIR192 MIR224 MIR92A-1 MIR361 MIR374B MIR151A MIR23B MIR124-3 MIR331 MIR29B-1 MIR138 MIR324 MIR196A1 MIR488 MIR217-2 MIR218B MIR34C-1 MIR218-1 MIR133A-1 MIR9-2 MIR137 MIR1224 ELOB MIR424 MIR499
MIR381 MIR184 MIR181A-2 MIR450A MIR187 DHX9 MIR652 MIR145 MIR215 TRIM71 MIR323A MIR125A MIR135-1 MIR494 MIR7-1 MIR208B MIR326 MIR105-2 MIR24-1 MIR490-1 MIR144 HELZ MIR129A MIR296 MIR505
MIR1307 WTIP MIR486-2 MIR339-1 MIR193B MIR219B MIR30C-2 MIR135B MIR219A2 MOV10 MIR141 MIR671 MIR628 MIR193A MIR15A MIR101-1 MIR16-2 MIR125B-2 MIR340-2 MIR190A MIR10B MIR194B MIRLET7G MIR32 MIRLET7E
MIR582 MIR345-1 MIR542 MIR551A MIRLET7A-2 MIR451 MIR320 MIR214 MIR1-2 TNRC6C MIR450C MIR26B MIR194A MIR374A MIRLET7I MIR9-3 PIWIL1 MIR105-1 MIR487B MIR18B MIR17 MIR199A2 MIR1296 MIR217-1 TENT2
MIR148B MIR210 MIR452 MIR497 MIRLET7C MIR135-2 MIR371 MIR450B MIR199A-2 MIR9-1 TNRC6B MIR7-2 MIR98 MIR33B PIWIL2 MIR500 MIR129B MIR206 MIR369 MIR205 MIR18A MIR208A MIR20B-1 MIRLET7F-2 MIR876
MIR133A1 MIRLET7D MIR92A-2 MIR744 MIR28 MIR100 MIR1 MIR26A MIR484 MIR15B MIR106B MIR592 MIR181B-2 MIR19A MIR455 MIR146B MIR199B MIR183 MIR190B MIR340-1 XPO5 MIR31 MIR181A-1 MIR489 CNOT6
MIR16-1 MIR25 MIR212 MIR29A MIR186 AGO3 MIR127 MIR330 MIR382 MIR30C-1 MIR216-2 LIMD1 MIR142 MIR29C MIR299 MIR216-1 MIR152 HELZ2 MIR19B-1 MIR99A MIR338 MIR132 AGO2 MIR103-2 MIR378-1
MIRLET7A-1 MIR191 MIR454 MIR151 MIR544A A0A8D0P6A0 MIR761 MIR106A GTSF1 MIR124A-2 MIR30E

GO term: post-transcriptional gene silencing
The inactivation of gene expression that occurs after transcription.
Identifier: GO:0016441
Synonyms: posttranscriptional gene silencing; PTGS
Parent terms: is a post-transcriptional regulation of gene expression; is a negative regulation of gene expression
Child terms with annotated genes: regulatory ncRNA-mediated post-transcriptional gene silencing (258); target-directed miRNA degradation (3)
